MKN7
Homo sapiens, Harmonizome dataset Sanger Dependency Map Cancer Cell Line Proteomics

Well differentiated human gastric adenocarcinoma cell line. (Experimental Factor Ontology, EFO_0002895)

Link: https://cellmodelpassports.sanger.ac.uk/passports/SIDM00560
Set type: cell line
Association: gene-cell line associations by differential expression of genes across cell lines
Measurement: protein expression by mass spectrometry

Higher abundance (99):
DHCR7, HELLS, DACH1, TOP2A, QSOX2, TOMM5, CCDC126, CLPB, SPECC1L, CCDC51, B4GALT5, AFG3L2, FBXL20, TMEM123, GOSR2, DNAJC10, TBC1D15, AAMP, RAB11FIP5, RALA, LAMB3, FBLL1, BPNT1, STIM1, TRBV7-6,
C5orf15, GCDH, B4GAT1, CPOX, MRM1, RABAC1, KDM4E, LDLR, GDE1, CAPN7, CLPTM1L, PPP4R2, SARS2, CXCL11, STT3A, LYRM4, HS1BP3, RAB11B, SLC2A1, C2CD5, GEMIN5, MAVS, STARD9, ACAA1, SLC25A22,
OSTC, TOMM40, GOLGA2, POLE, NCAPG2, RCC1, UNC45A, UNC119B, F3, NEGR1, APMAP, SPANXB1, PCYOX1, TMEM230, PVR, THBS1, MIMS1, LPCAT2, MRPL52, VDAC3, DARS2, VPS37C, RNF20, NFS1, BET1L,
SAP130, LAMA3, CCDC134, PGRMC2, MRI1, YIPF6, VKORC1L1, ITPR3, MOGS, TM9SF1, TPRN, SLC44A2, NT5DC1, GAR1, NADK2, SIRT3, TIMM10B, PRR14, ARHGEF34P, TMED4, OR7E7P, BSDC1, MAGT1, RAD18

Lower abundance (97):
ABHD17B, AP3D1, ARL6IP4, BCCIP, BRAT1, C9orf78, CAND1, CASP8AP2, CDKN2A, CEP170, CHMP5, CNOT1, COPG2, COPS6, COPS8, CROT, CSDE1, CTBP1, CUL3, CYP24A1, DNAJA2, DR1, DRAP1, EEF2, EIF2B3,
EIF3D, EIF3H, EIF3J, EIF5B, FAH, FAM32A, FEN1, FUBP1, GAPDH, GART, GEMIN8, GINS3, GLRX3, GTF2F1, GTF2F2, GTPBP6, HSP90AB3P, HUWE1, IPO5, ITPK1, IWS1, KCTD1, LOC102724603, MCM5, MED23,
NAA50, NAALAD2, NACA2, NCDN, NDC80, NELFA, NELFE, NOB1, NRM, OR4A7P, PCDHGC3, PCM1, PDAP1, PFDN2, PGP, PNPO, POLB, POLD1, PPP1R13L, PPP2CA, PRIM2, PVOP2, RAB3GAP2, REPS1, RIN1,
RRN3, RSRC1, RUFY1, SEC24C, SETD1A, SF3A2, SKIC8, SLC4A2, SMC6, SREK1, STAMBP, STX8, TIMM17A, TK1, TRAPPC8, TUBB2B, TUBB4A, UBA3, UBA6, UBE2M, VPS4A, ZC3H7B
